# relapsing-remitting multiple sclerosis

Organism: Homo sapiens
Source: Rat Genome Database disease ontology annotations
Evidence codes: EXP inferred from experiment; IAGP association of genotype and phenotype; IDA direct assay; IEP expression pattern

A multiple sclerosis that is characterized by relapse (attacks of symptom flare-ups) followed by remission (periods of recovery). Symptoms may vary from mild to severe, and relapses and remissions may last for days or months. More than 80 percent of people who have MS begin with relapsing-remitting cycles.

Genes annotated directly (25):
- CHI3L1 (chitinase 3 like 1): IEP PMID:21159721
- MMP9 (matrix metallopeptidase 9): treatment, IEP PMID:16412833
- HSPA8 (heat shock protein family A (Hsp70) member 8): IEP PMID:21824468
- APOA4 (apolipoprotein A4): onset, IEP PMID:19383442
- CHIA (chitinase acidic): IEP PMID:21159721
- CHIT1 (chitinase 1): IEP PMID:21159721
- NOG (noggin): IEP PMID:21111488
- HAVCR1 (hepatitis A virus cellular receptor 1): IEP PMID:15153541
- ACKR3 (atypical chemokine receptor 3): EXP from CTD PMID:34624384
- CD36 (CD36 molecule (CD36 blood group)): IEP PMID:20855355
- APOE (apolipoprotein E): EXP from CTD PMID:15096402
- CD80 (CD80 molecule): IEP PMID:21310664
- NOD2 (nucleotide binding oligomerization domain containing 2): disease progression, IAGP PMID:20595247
- ADAMTS14 (ADAM metallopeptidase with thrombospondin type 1 motif 14): IAGP PMID:15913795
- KLC1 (kinesin light chain 1): susceptibility, IAGP PMID:17999208
- S100B (S100 calcium binding protein B): IEP PMID:12076997
- FAS (Fas cell surface death receptor): susceptibility, IAGP PMID:15218339
- CSPG4 (chondroitin sulfate proteoglycan 4): IDA PMID:10976643
- NEFL (neurofilament light chain): IEP PMID:30761586; IEP PMID:33658322
- NEFH (neurofilament heavy chain): treatment, IEP PMID:15222692
- SERPINE1 (serpin family E member 1): disease progression, IEP PMID:10739162
- TIMP1 (TIMP metallopeptidase inhibitor 1): treatment, IEP PMID:16412833
- CTSS (cathepsin S): IEP PMID:21143385
- GRN (granulin precursor): disease progression, IEP PMID:21613335
- MMP19 (matrix metallopeptidase 19): IEP PMID:11438176

Identifier: DOID:2378
Synonyms: Acute Relapsing Multiple Sclerosis; Relapsing-remitting MS; RRMS
Parent terms: is a multiple sclerosis
